Pathway: metoprolol pharmacodynamics pathway
Species: Rattus norvegicus
Database: Rat Genome Database Pathway Ontology annotations
Description: The pathway of metoprolol-target interaction and of the biochemical or physiological responses to drug. The drug is a selective antagonist of beta adrenergic type 1 receptor. Genetic variations can cause differences in the response of the organism to the drug.
Identifier: PW:0001930
Parent terms: is a metoprolol drug pathway
Evidence codes: ISO sequence orthology

Genes annotated directly: ISO from SMPDB (59):
- Abcc8 (ATP binding cassette subfamily C member 8)
- Abcc9 (ATP binding cassette subfamily C member 9)
- Adrb1 (adrenoceptor beta 1)
- Agtr1a (angiotensin II receptor, type 1a)
- Atp1a1 (ATPase Na+/K+ transporting subunit alpha 1)
- Atp1a2 (ATPase Na+/K+ transporting subunit alpha 2)
- Atp1a3 (ATPase Na+/K+ transporting subunit alpha 3)
- Atp1a4 (ATPase Na+/K+ transporting subunit alpha 4)
- Atp1b1 (ATPase Na+/K+ transporting subunit beta 1)
- Atp1b2 (ATPase Na+/K+ transporting subunit beta 2)
- Atp1b3 (ATPase Na+/K+ transporting subunit beta 3)
- Atp1b4 (ATPase Na+/K+ transporting family member beta 4)
- Atp2a2 (ATPase sarcoplasmic/endoplasmic reticulum Ca2+ transporting 2)
- Cacna1c (calcium voltage-gated channel subunit alpha1 C)
- Cacna1g (calcium voltage-gated channel subunit alpha1 G)
- Cacna1h (calcium voltage-gated channel subunit alpha1 H)
- Cacna2d2 (calcium voltage-gated channel auxiliary subunit alpha2delta 2)
- Cacnb1 (calcium voltage-gated channel auxiliary subunit beta 1)
- Calm1 (calmodulin 1)
- Chrm2 (cholinergic receptor, muscarinic 2)
- Dlg1 (discs large MAGUK scaffold protein 1)
- Fxyd2 (FXYD domain-containing ion transport regulator 2)
- Hcn4 (hyperpolarization activated cyclic nucleotide-gated potassium channel 4)
- Itpr1 (inositol 1,4,5-trisphosphate receptor, type 1)
- Kcna5 (potassium voltage-gated channel subfamily A member 5)
- Kcnd3 (potassium voltage-gated channel subfamily D member 3)
- Kcne1 (potassium voltage-gated channel subfamily E regulatory subunit 1)
- Kcne2 (potassium voltage-gated channel subfamily E regulatory subunit 2)
- Kcnh2 (potassium voltage-gated channel subfamily H member 2)
- Kcnip2 (potassium voltage-gated channel interacting protein 2)
- Kcnj11 (potassium inwardly-rectifying channel, subfamily J, member 11)
- Kcnj2 (potassium inwardly-rectifying channel, subfamily J, member 2)
- Kcnj3 (potassium inwardly-rectifying channel, subfamily J, member 3)
- Kcnj4 (potassium inwardly-rectifying channel, subfamily J, member 4)
- Kcnj5 (potassium inwardly-rectifying channel, subfamily J, member 5)
- Kcnj8 (potassium inwardly-rectifying channel, subfamily J, member 8)
- Kcnk1 (potassium two pore domain channel subfamily K member 1)
- Kcnq1 (potassium voltage-gated channel subfamily Q member 1)
- Mylk (myosin light chain kinase)
- Plcb1 (phospholipase C beta 1)
- Pln (phospholamban)
- Prkaca (protein kinase cAMP-activated catalytic subunit alpha)
- Prkar1a (protein kinase cAMP-dependent type I regulatory subunit alpha)
- Ryr2 (ryanodine receptor 2)
- Scn5a (sodium voltage-gated channel alpha subunit 5)
- Slc8a1 (solute carrier family 8 member A1)
- Snta1 (syntrophin, alpha 1)
- Sntb1 (syntrophin, beta 1)
- Sntb2 (syntrophin, beta 2)
- Tnnc1 (troponin C1, slow skeletal and cardiac type)
- Tnnc2 (troponin C2, fast skeletal type)
- Tnni1 (troponin I1, slow skeletal type)
- Tnni2 (troponin I2, fast skeletal type)
- Tnni3 (troponin I3, cardiac type)
- Tnnt1 (troponin T1, slow skeletal type)
- Tnnt2 (troponin T2, cardiac type)
- Tnnt3 (troponin T3, fast skeletal type)
- Tpm1 (tropomyosin 1)
- Tpm2 (tropomyosin 2)
